Curated Gene Ontology annotations of one organism
Evidence codes: EXP inferred from experiment; ISS sequence or structural similarity

L-tryptophan 2,3-dioxygenase activity (molecular function, GO:0004833)
- kynA (Tryptophan 2,3-dioxygenase): enables, ISS

glycerol kinase activity (molecular function, GO:0004370)
- glpK (Glycerol kinase): enables, ISS

heme binding (molecular function, GO:0020037)
- kynA: enables, ISS

homoserine O-succinyltransferase activity (molecular function, GO:0008899)
- metAS (Homoserine O-succinyltransferase): enables, EXP PMID:28581482

transaldolase activity (molecular function, GO:0004801)
- tal (Transaldolase): enables, ISS

L-tryptophan catabolic process (biological process, GO:0006569)
- kynA: involved in, ISS

glycerol metabolic process (biological process, GO:0006071)
- glpK: involved in, ISS

Organism: Alteromonas mediterranea DE
